Martes zibellina: curated Gene Ontology annotations
Source: UniProt-GOA
Evidence codes: ISS sequence or structural similarity

mitochondrial inner membrane (cellular component, GO:0005743)
- MT-CYB (Cytochrome b): located in, ISS
- MT-ND2 (NADH-ubiquinone oxidoreductase chain 2): located in, ISS

NADH dehydrogenase (ubiquinone) activity (molecular function, GO:0008137)
- MT-ND2: enables, ISS

mitochondrial electron transport, NADH to ubiquinone (biological process, GO:0006120)
- MT-ND2: involved in, ISS

mitochondrial respiratory chain complex I assembly (biological process, GO:0032981)
- MT-ND2: involved in, ISS
